Relations of Homo sapiens TRA2B in curated interaction databases, through Pathway Commons

TRA2B interacts with ABI1 (IntAct/BioGRID) [PMID 31980649]; ALG13 (BioGRID) [PMID 29395067]; APEX1 (BioGRID) [PMID 28986522]; ARIH2 (BioGRID) [PMID 31253590]; ATF1 (BioGRID) [PMID 29884807, 35271311]; ATXN2 (BioGRID) [PMID 29395067]; BAG1 (BioGRID) [PMID 34428256]; BANF1 (BioGRID) [PMID 19759913]; BAP1 (BioGRID) [PMID 32509391]; BARD1 (BioGRID) [PMID 22990118]; BIRC3 (BioGRID) [PMID 30948266]; BMI1 (IntAct) [PMID 34316702]; BRCA1 (BioGRID) [PMID 26831064]; BRD3 (BioGRID) [PMID 30554943]; BRD4 (BioGRID) [PMID 30554943, 31239290, 32416067, 35831314]; BTF3 (BioGRID) [PMID 33644029]; BTRC (BioGRID) [PMID 36199071]; CAND1 (IntAct/BioGRID) [PMID 21145461]; CCDC8 (BioGRID) [PMID 24711643]; CCNF (BioGRID) [PMID 36114006]; CCP110 (IntAct) [PMID 35709258]; CDK6 (IntAct/BioGRID) [PMID 22094256]; CEBPA (BioGRID) [PMID 18239623]; CEP135 (IntAct) [PMID 35709258]; CEP164 (IntAct/BioGRID) [PMID 26638075].
TRA2B interacts with CEP170 (IntAct) [PMID 35709258]; CEP192 (IntAct) [PMID 35709258]; CEP63 (IntAct) [PMID 35709258]; CHCHD1 (BioGRID) [PMID 32877691]; CHD3 (BioGRID) [PMID 28977666]; CHD4 (BioGRID) [PMID 28977666]; CHMP4C (BioGRID) [PMID 31586073]; CIT (BioGRID) [PMID 31586073]; CLK1 (IntAct/BioGRID) [PMID 26167880, 32296183]; CLK2 (BioGRID) [PMID 33961781]; CLK3 (IntAct/BioGRID) [PMID 23602568, 32296183, 32707033, 33961781, 34133714]; CMBL (BioGRID) [PMID 24981860]; COPS5 (IntAct/BioGRID) [PMID 21145461]; CPSF1 (BioGRID) [PMID 29395067]; CPSF6 (BioGRID) [PMID 35271311]; CRNKL1 (BioGRID) [PMID 35831314]; CTBP1 (IntAct) [PMID 31041561]; CUL1 (IntAct/BioGRID) [PMID 21145461]; CUL2 (IntAct/BioGRID) [PMID 21145461]; CUL3 (IntAct/BioGRID) [PMID 21145461]; CUL4B (BioGRID) [PMID 28225217]; CUL5 (IntAct/BioGRID) [PMID 21145461]; CYLD (BioGRID) [PMID 27591049]; DAZL (BioGRID) [PMID 29395067]; DDRGK1 (BioGRID) [PMID 32807901].
TRA2B interacts with DDX21 (BioGRID) [PMID 35271311]; DDX39B (BioGRID) [PMID 27684187, 35831314]; DDX41 (IntAct) [PMID 25920683]; DDX47 (BioGRID) [PMID 26344197]; DNAJA1 (BioGRID) [PMID 22939629]; DOT1L (BioGRID) [PMID 35850772]; DPP4 (BioGRID) [PMID 34709727]; ECT2 (BioGRID) [PMID 31586073]; EED (BioGRID) [PMID 24457600]; EGFR (BioGRID) [PMID 28065597]; EIF3I (BioGRID) [PMID 26344197]; EIF4A3 (IntAct/BioGRID) [PMID 23084401, 29395067]; EIF4H (BioGRID) [PMID 22939629]; ELAVL2 (IntAct/BioGRID) [PMID 28514442, 33961781]; ELK4 (IntAct/BioGRID) [PMID 31980649]; EP300 (BioGRID) [PMID 30110629, 33742100]; EPM2AIP1 (IntAct/BioGRID) [PMID 32296183]; ESR2 (BioGRID) [PMID 29509190]; EWSR1 (BioGRID) [PMID 24999758]; EZH2 (BioGRID) [PMID 27634302, 36517590]; FAF2 (BioGRID) [PMID 22939629]; FLNA (BioGRID) [PMID 22939629]; FOXA1 (BioGRID) [PMID 30572598]; FOXO1 (BioGRID) [PMID 36964488]; FUS (IntAct/BioGRID) [PMID 23681068, 29884807, 35271311].
TRA2B interacts with FZR1 (BioGRID) [PMID 33306668]; G3BP1 (IntAct) [PMID 34901782]; G3BP2 (IntAct) [PMID 34901782]; GATA4 (BioGRID) [PMID 35182466]; GCN1 (BioGRID) [PMID 22939629]; GFM2 (BioGRID) [PMID 32877691]; GRSF1 (BioGRID) [PMID 29395067, 32877691]; GSPT2 (BioGRID) [PMID 33961781]; H1-6 (IntAct/BioGRID) [PMID 24981860]; H4C1 (BioGRID) [PMID 30804502]; H4C11 (BioGRID) [PMID 30804502]; H4C12 (BioGRID) [PMID 30804502]; H4C13 (BioGRID) [PMID 30804502]; H4C14 (BioGRID) [PMID 30804502]; H4C15 (BioGRID) [PMID 30804502]; H4C16 (BioGRID) [PMID 30804502]; H4C2 (BioGRID) [PMID 30804502]; H4C3 (BioGRID) [PMID 30804502]; H4C4 (BioGRID) [PMID 30804502]; H4C5 (BioGRID) [PMID 30804502]; H4C6 (BioGRID) [PMID 30804502]; H4C8 (BioGRID) [PMID 30804502]; H4C9 (BioGRID) [PMID 30804502]; HINFP (BioGRID) [PMID 17577209]; HIPK3 (BioGRID) [PMID 16000324].
TRA2B interacts with HMGB1 (IntAct/BioGRID) [PMID 29721183]; HNRNPA1 (IntAct/BioGRID) [PMID 22365833, 35831314]; HNRNPA2B1 (BioGRID) [PMID 35831314]; HNRNPC (BioGRID) [PMID 33961781, 35831314]; HNRNPH1 (BioGRID) [PMID 26760575, 35271311]; HNRNPL (BioGRID) [PMID 35271311]; HNRNPM (BioGRID) [PMID 35831314]; HNRNPU (BioGRID) [PMID 22939629]; HSF1 (BioGRID) [PMID 36339263]; HSPA8 (BioGRID) [PMID 32687490]; ILF2 (BioGRID) [PMID 22939629]; ILF3 (BioGRID) [PMID 22939629]; IVNS1ABP (IntAct) [PMID 16169070]; JMJD6 (BioGRID) [PMID 35831314]; JUN (IntAct) [PMID 25609649]; KDM4A (IntAct/BioGRID) [PMID 24981860]; KIF14 (BioGRID) [PMID 31586073]; KIF20A (BioGRID) [PMID 31586073]; KIF23 (BioGRID) [PMID 31586073]; L1TD1 (IntAct) [PMID 25702638]; LARP7 (BioGRID) [PMID 29845934]; LIN28A (IntAct) [PMID 34816099]; LMNA (BioGRID) [PMID 25948554]; LUC7L2 (IntAct/BioGRID) [PMID 26186194, 28514442, 33961781]; LUM (IntAct/HPRD) [PMID 16169070].
TRA2B interacts with MAGOH (IntAct/BioGRID) [PMID 23084401]; MAGOHB (IntAct/BioGRID) [PMID 32296183]; MALAT1 (BioGRID) [PMID 28973437]; MAP1LC3B (BioGRID) [PMID 33545068]; MARCHF5 (BioGRID) [PMID 34747980]; MED20 (IntAct/BioGRID) [PMID 25281560]; MED23 (IntAct/BioGRID) [PMID 25281560]; MEPCE (BioGRID) [PMID 29845934]; MIR1-1 (BioGRID) [PMID 28431233]; MIR1-2 (BioGRID) [PMID 28431233]; MIR106A (BioGRID) [PMID 28431233]; MIR106B (BioGRID) [PMID 28431233]; MIR107 (BioGRID) [PMID 28431233]; MIR10B (BioGRID) [PMID 28431233]; MIR122 (BioGRID) [PMID 28431233]; MIR128-1 (BioGRID) [PMID 28431233]; MIR128-2 (BioGRID) [PMID 28431233]; MIR138-1 (BioGRID) [PMID 28431233]; MIR138-2 (BioGRID) [PMID 28431233]; MIR140 (BioGRID) [PMID 28431233]; MIR141 (BioGRID) [PMID 28431233]; MIR143 (BioGRID) [PMID 28431233]; MIR145 (BioGRID) [PMID 28431233]; MIR155 (BioGRID) [PMID 28431233]; MIR15A (BioGRID) [PMID 28431233].
TRA2B interacts with MIR15B (BioGRID) [PMID 28431233]; MIR16-1 (BioGRID) [PMID 28431233]; MIR16-2 (BioGRID) [PMID 28431233]; MIR17 (BioGRID) [PMID 28431233]; MIR18A (BioGRID) [PMID 28431233]; MIR18B (BioGRID) [PMID 28431233]; MIR199A1 (BioGRID) [PMID 28431233]; MIR199A2 (BioGRID) [PMID 28431233]; MIR19A (BioGRID) [PMID 28431233]; MIR19B1 (BioGRID) [PMID 28431233]; MIR19B2 (BioGRID) [PMID 28431233]; MIR200A (BioGRID) [PMID 28431233]; MIR200B (BioGRID) [PMID 28431233]; MIR200C (BioGRID) [PMID 28431233]; MIR205 (BioGRID) [PMID 28431233]; MIR206 (BioGRID) [PMID 28431233]; MIR20A (BioGRID) [PMID 28431233]; MIR20B (BioGRID) [PMID 28431233]; MIR21 (BioGRID) [PMID 28431233]; MIR214 (BioGRID) [PMID 28431233]; MIR221 (BioGRID) [PMID 28431233]; MIR222 (BioGRID) [PMID 28431233]; MIR25 (BioGRID) [PMID 28431233]; MIR29A (BioGRID) [PMID 28431233]; MIR29B1 (BioGRID) [PMID 28431233].
TRA2B interacts with MIR29B2 (BioGRID) [PMID 28431233]; MIR29C (BioGRID) [PMID 28431233]; MIR31 (BioGRID) [PMID 28431233]; MIR34A (BioGRID) [PMID 28431233]; MIR34B (BioGRID) [PMID 28431233]; MIR34C (BioGRID) [PMID 28431233]; MIR363 (BioGRID) [PMID 28431233]; MIR429 (BioGRID) [PMID 28431233]; MIR451A (BioGRID) [PMID 28431233]; MIR7-2 (BioGRID) [PMID 28431233]; MIR7-3 (BioGRID) [PMID 28431233]; MIR9-1 (BioGRID) [PMID 28431233]; MIR9-2 (BioGRID) [PMID 28431233]; MIR9-3 (BioGRID) [PMID 28431233]; MIR92A1 (BioGRID) [PMID 28431233]; MIR92A2 (BioGRID) [PMID 28431233]; MIR93 (BioGRID) [PMID 28431233]; MIR98 (BioGRID) [PMID 28431233]; MIRLET7A1 (BioGRID) [PMID 28431233]; MIRLET7A2 (BioGRID) [PMID 28431233]; MIRLET7A3 (BioGRID) [PMID 28431233]; MIRLET7B (BioGRID) [PMID 28431233]; MIRLET7C (BioGRID) [PMID 28431233]; MIRLET7D (BioGRID) [PMID 28431233]; MIRLET7E (BioGRID) [PMID 28431233].
TRA2B interacts with MIRLET7F1 (BioGRID) [PMID 28431233]; MIRLET7F2 (BioGRID) [PMID 28431233]; MIRLET7G (BioGRID) [PMID 28431233]; MIRLET7I (BioGRID) [PMID 28431233]; MKRN2 (BioGRID) [PMID 29395067]; MRPL18 (BioGRID) [PMID 24981860]; MRPL19 (BioGRID) [PMID 24981860]; MRPL21 (BioGRID) [PMID 24981860]; MRPL27 (BioGRID) [PMID 24981860]; MRPL38 (BioGRID) [PMID 24981860]; MRPL39 (BioGRID) [PMID 24981860]; MRPL4 (BioGRID) [PMID 24981860]; MRPL49 (BioGRID) [PMID 24981860]; MRPL50 (BioGRID) [PMID 24981860]; MTERF3 (BioGRID) [PMID 32877691]; MTRES1 (BioGRID) [PMID 32877691]; MTRFR (BioGRID) [PMID 32877691]; MTX2 (BioGRID) [PMID 32877691]; MYC (BioGRID) [PMID 29467282, 35013218, 36424410]; MYCN (BioGRID) [PMID 35013218]; MYO6 (IntAct/BioGRID) [PMID 29467281]; MYPOP (IntAct/BioGRID) [PMID 32296183]; NAALADL1 (HPRD) [PMID 16169070]; NCBP3 (IntAct) [PMID 32960270]; NDN (IntAct/BioGRID) [PMID 32529326].
TRA2B interacts with NFIA (BioGRID) [PMID 22939629]; NGFR (HPRD) [PMID 12604596]; NGRN (BioGRID) [PMID 32877691]; NHLRC2 (BioGRID) [PMID 31594818]; NHP2 (BioGRID) [PMID 24981860]; NKAPD1 (IntAct/BioGRID) [PMID 28514442, 33961781]; NKX2-1 (BioGRID) [PMID 28192407]; NR2C2 (BioGRID) [PMID 30463901]; NTRK1 (BioGRID) [PMID 25921289]; NUDCD2 (BioGRID) [PMID 32665550]; NUP43 (BioGRID) [PMID 37689310]; NUPR1 (BioGRID) [PMID 32780723]; NXF1 (BioGRID) [PMID 21988832, 34133714]; OBSL1 (BioGRID) [PMID 24711643]; ODF2 (IntAct) [PMID 35709258]; OTUD4 (BioGRID) [PMID 31138677]; PABPC1 (BioGRID) [PMID 29395067]; PABPC5 (BioGRID) [PMID 33961781]; PAIP2 (BioGRID) [PMID 29395067]; PARP1 (BioGRID) [PMID 35013556]; PAXIP1 (BioGRID) [PMID 22990118]; PCDHB14 (IntAct/BioGRID) [PMID 32296183]; PDCD4 (BioGRID) [PMID 29395067]; PLEKHA4 (BioGRID) [PMID 31091453]; PLPBP (BioGRID) [PMID 24981860].
TRA2B interacts with POC5 (IntAct) [PMID 35709258]; POU5F1 (BioGRID) [PMID 21151833]; PPIE (BioGRID) [PMID 27684187]; PPP1CC (BioGRID) [PMID 30344098]; PPP4R2 (BioGRID) [PMID 22939629]; PRC1 (BioGRID) [PMID 31586073]; PRKDC (BioGRID) [PMID 22939629]; PRKN (BioGRID) [PMID 35256949, 35509820]; PRNP (IntAct/BioGRID) [PMID 29791485]; PRP4K (BioGRID) [PMID 35271311]; PSIP1 (BioGRID) [PMID 22939629]; PSPC1 (BioGRID) [PMID 35271311]; PTPRC (IntAct) [PMID 31585087]; RAB4A (BioGRID) [PMID 37232246]; RAD18 (BioGRID) [PMID 31076518]; RAN (IntAct/BioGRID) [PMID 22939629, 29748336]; RB1CC1 (BioGRID) [PMID 34226595]; RBM14 (BioGRID) [PMID 35271311]; RBM39 (BioGRID) [PMID 16051665, 28302793, 35271311]; RBMS1 (BioGRID) [PMID 29395067]; RBMS2 (BioGRID) [PMID 22939629]; RBMX (IntAct/DIP/BioGRID/HPRD) [PMID 10749975, 12165565, 21399644, 22365833, 24981860, 32296183 and 1 more]; RBMXL2 (HPRD) [PMID 10749975]; RBMY1A1 (HPRD) [PMID 10749975]; RBMY1C (HPRD) [PMID 10749975].
TRA2B interacts with RBMY1F (IntAct/BioGRID) [PMID 32296183]; RBMY1J (IntAct/BioGRID) [PMID 32296183]; RC3H1 (BioGRID) [PMID 30209976]; RC3H2 (BioGRID) [PMID 30209976]; RECQL4 (BioGRID) [PMID 29229926]; RHOA (BioGRID) [PMID 31871319]; RHOBTB1 (BioGRID) [PMID 31871319]; RHOBTB2 (BioGRID) [PMID 31871319]; RIOK1 (BioGRID) [PMID 21081503]; RND2 (BioGRID) [PMID 31871319]; RNF113A (BioGRID) [PMID 35819319]; RNF31 (BioGRID) [PMID 27545878]; RNPS1 (BIND/IntAct/BioGRID/HPRD) [PMID 14729963, 17353931, 26344197]; RPL5 (BioGRID) [PMID 35271311]; RPS16 (BioGRID) [PMID 35271311]; RRP1B (IntAct) [PMID 20926688]; RYBP (IntAct) [PMID 34316702]; S100A9 (BioGRID) [PMID 22939629]; SAFB (BioGRID) [PMID 35831314]; SAP18 (BioGRID) [PMID 33961781]; SEPTIN2 (BioGRID) [PMID 22939629]; SEPTIN7 (BioGRID) [PMID 22939629]; SETD1A (BioGRID) [PMID 31076518]; SF3A1 (BioGRID) [PMID 35271311, 35831314]; SF3A2 (IntAct/BioGRID) [PMID 17332742, 35271311, 35831314].
TRA2B interacts with SF3A3 (BioGRID) [PMID 35831314]; SF3B1 (BioGRID) [PMID 22939629, 35271311]; SF3B2 (BioGRID) [PMID 35831314]; SF3B4 (BioGRID) [PMID 35831314]; SLC3A2 (BioGRID) [PMID 26344197]; SNIP1 (IntAct/BioGRID) [PMID 26186194, 28514442, 30404004, 33961781]; SNRNP200 (BioGRID) [PMID 35831314]; SNRNP70 (IntAct/BioGRID) [PMID 28514442, 29802200, 33961781, 35831314]; SNRPA (BioGRID) [PMID 35271311, 35831314]; SNRPB (BioGRID) [PMID 35271311]; SNRPC (BioGRID) [PMID 35271311]; SNRPD2 (BioGRID) [PMID 35271311]; SNRPF (BioGRID) [PMID 35271311]; SNU13 (BioGRID) [PMID 22939629]; SNW1 (BioGRID) [PMID 35831314]; SOX2 (BioGRID) [PMID 34732716]; SPICE1 (IntAct/BioGRID) [PMID 26638075]; SREK1 (BioGRID/HPRD) [PMID 14559993]; SRPK1 (IntAct/BioGRID) [PMID 23602568]; SRPK2 (IntAct/BioGRID) [PMID 23602568, 26167880, 32296183, 32707033]; SRRM1 (BioGRID) [PMID 35831314]; SRRM2 (BioGRID) [PMID 35831314]; SRSF1 (IntAct/BioGRID) [PMID 22939629, 24981860, 26344197, 32296183]; SRSF10 (IntAct/BioGRID) [PMID 22365833, 24981860]; SRSF11 (BioGRID) [PMID 33961781].
TRA2B interacts with SRSF2 (IntAct/BioGRID) [PMID 22365833]; SRSF3 (IntAct/BioGRID) [PMID 22365833, 22939629, 26344197, 33961781]; SRSF4 (IntAct/BioGRID) [PMID 22365833, 32296183, 34133714]; SRSF5 (BioGRID) [PMID 22939629, 26344197]; SRSF6 (IntAct/BioGRID) [PMID 22365833, 24981860, 26344197, 35831314]; SRSF7 (BioGRID) [PMID 22939629, 24981860, 26344197, 33961781]; SRSF8 (IntAct/BioGRID) [PMID 32296183]; SRSF9 (IntAct/DIP/BioGRID/HPRD) [PMID 11875052, 21399644, 26344197, 32296183, 35831314]; SSRP1 (BioGRID) [PMID 35271311]; STIP1 (BioGRID) [PMID 33239621]; SUZ12 (BioGRID) [PMID 27634302]; TADA2A (BioGRID) [PMID 20508642]; TAF15 (BioGRID) [PMID 29884807]; TFIP11 (BioGRID) [PMID 35831314]; TFRC (BioGRID) [PMID 34709727]; THOC1 (BioGRID) [PMID 29395067]; TIPARP (BioGRID) [PMID 35439318]; TNIP2 (BioGRID) [PMID 27609421]; TNPO3 (BioGRID/HPRD) [PMID 10713112, 35271311]; TNS3 (IntAct) [PMID 31585087]; TOP1 (BioGRID) [PMID 35271311]; TP53 (BioGRID) [PMID 32807901]; TRA2A (IntAct/BioGRID) [PMID 24981860, 26186194, 28514442, 33961781]; TRIM31 (BioGRID) [PMID 34650049]; TRIM50 (BioGRID) [PMID 28431233].
TRA2B interacts with TRIM67 (BioGRID) [PMID 36215168]; TRUB2 (BioGRID) [PMID 32877691]; U2AF1 (IntAct/BioGRID) [PMID 32296183]; U2AF2 (IntAct/BioGRID) [PMID 26641092, 28514442, 33961781, 35271311, 35831314]; UFL1 (BioGRID) [PMID 32807901]; UNK (BioGRID) [PMID 25737280]; XRN2 (BioGRID) [PMID 29395067]; YBX1 (IntAct/BioGRID) [PMID 24981860]; YTHDC1 (IntAct/BioGRID/HPRD) [PMID 9473574, 21988832, 32296183, 34048709]; YWHAE (BioGRID) [PMID 19608861]; YWHAG (IntAct/BioGRID/HPRD) [PMID 15324660, 17353931, 36931259]; YWHAZ (IntAct/BioGRID/HPRD) [PMID 15324660, 17353931]; ZBTB2 (BioGRID) [PMID 33301849]; ZC3H18 (IntAct/BioGRID) [PMID 29298432, 33961781]; ZNF514 (IntAct/BioGRID) [PMID 24981860]; ZRANB1 (BioGRID) [PMID 35944360]; ZRANB2 (BioGRID) [PMID 11448987].
TRA2B is in a complex with ACIN1 (CORUM) [PMID 12226669]; ALYREF (CORUM) [PMID 12226669]; AQR (CORUM) [PMID 12226669]; BCAS2 (CORUM) [PMID 12226669]; BUD13 (CORUM) [PMID 12226669]; BUD31 (CORUM) [PMID 12226669]; CACTIN (CORUM) [PMID 12226669]; CD2BP2 (CORUM) [PMID 12226669]; CDC40 (CORUM) [PMID 12226669]; CDC5L (CORUM) [PMID 12226669]; CDK12 (CORUM) [PMID 12226669]; CFAP20 (CORUM) [PMID 12226669]; CIRBP (CORUM) [PMID 12226669]; CPSF6 (CORUM) [PMID 12226669]; CRNKL1 (CORUM) [PMID 12226669]; CTNNBL1 (CORUM) [PMID 12226669]; CWC15 (CORUM) [PMID 12226669]; CWC22 (CORUM) [PMID 12226669]; DDX17 (CORUM) [PMID 12226669]; DDX23 (CORUM) [PMID 12226669]; DDX39B (CORUM) [PMID 12226669]; DDX3X (CORUM) [PMID 12226669]; DDX41 (CORUM) [PMID 12226669]; DDX46 (CORUM) [PMID 12226669]; DDX5 (CORUM) [PMID 12226669].
TRA2B is in a complex with DHX15 (CORUM) [PMID 12226669]; DHX16 (CORUM) [PMID 12226669]; DHX38 (CORUM) [PMID 12226669]; DHX8 (CORUM) [PMID 12226669]; DHX9 (CORUM) [PMID 12226669]; DNAJC8 (CORUM) [PMID 12226669]; EFTUD2 (CORUM) [PMID 12226669]; EIF4A3 (CORUM) [PMID 12226669]; ESS2 (CORUM) [PMID 12226669]; HTATSF1 (CORUM) [PMID 12226669]; IGF2BP3 (CORUM) [PMID 12226669]; IK (CORUM) [PMID 12226669]; ISY1 (CORUM) [PMID 12226669]; LSM2 (CORUM) [PMID 12226669]; LSM3 (CORUM) [PMID 12226669]; LSM4 (CORUM) [PMID 12226669]; LSM6 (CORUM) [PMID 12226669]; LSM7 (CORUM) [PMID 12226669]; LUC7L3 (CORUM) [PMID 12226669]; MAGOH (CORUM) [PMID 12226669]; MFAP1 (CORUM) [PMID 12226669]; MOV10 (CORUM) [PMID 12226669]; MTREX (CORUM) [PMID 12226669]; NCBP1 (CORUM) [PMID 12226669]; NCBP2 (CORUM) [PMID 12226669].
TRA2B is in a complex with NUDT21 (CORUM) [PMID 12226669]; PABPC1 (CORUM) [PMID 12226669]; PAXBP1 (CORUM) [PMID 12226669]; PLRG1 (CORUM) [PMID 12226669]; PPIE (CORUM) [PMID 12226669]; PPIH (CORUM) [PMID 12226669]; PPIL1 (CORUM) [PMID 12226669]; PPIL2 (CORUM) [PMID 12226669]; PPIL3 (CORUM) [PMID 12226669]; PPM1G (CORUM) [PMID 12226669]; PPWD1 (CORUM) [PMID 12226669]; PRP4K (CORUM) [PMID 12226669]; PRPF18 (CORUM) [PMID 12226669]; PRPF19 (CORUM) [PMID 12226669]; PRPF3 (CORUM) [PMID 12226669]; PRPF31 (CORUM) [PMID 12226669]; PRPF4 (CORUM) [PMID 12226669]; PRPF40A (CORUM) [PMID 12226669]; PRPF6 (CORUM) [PMID 12226669]; PRPF8 (CORUM) [PMID 12226669]; PUF60 (CORUM) [PMID 12226669]; RBM15 (CORUM) [PMID 12226669]; RBM17 (CORUM) [PMID 12226669]; RBM22 (CORUM) [PMID 12226669]; RBM25 (CORUM) [PMID 12226669].
TRA2B is in a complex with RBM39 (CORUM) [PMID 12226669]; RBM8A (CORUM) [PMID 12226669]; RNPS1 (CORUM) [PMID 12226669]; SART1 (CORUM) [PMID 12226669]; SF1 (CORUM) [PMID 12226669]; SF3A1 (CORUM) [PMID 12226669]; SF3A2 (CORUM) [PMID 12226669]; SF3A3 (CORUM) [PMID 12226669]; SF3B1 (CORUM) [PMID 12226669]; SF3B2 (CORUM) [PMID 12226669]; SF3B3 (CORUM) [PMID 12226669]; SF3B4 (CORUM) [PMID 12226669]; SF3B6 (CORUM) [PMID 12226669]; SLU7 (CORUM) [PMID 12226669]; SMNDC1 (CORUM) [PMID 12226669]; SMU1 (CORUM) [PMID 12226669]; SNRNP200 (CORUM) [PMID 12226669]; SNRNP27 (CORUM) [PMID 12226669]; SNRNP40 (CORUM) [PMID 12226669]; SNRNP70 (CORUM) [PMID 10339552, 12226669]; SNRPA (CORUM) [PMID 12226669]; SNRPA1 (CORUM) [PMID 10339552, 12226669]; SNRPB (CORUM) [PMID 12226669]; SNRPB2 (CORUM) [PMID 12226669]; SNRPC (CORUM) [PMID 12226669].
TRA2B is in a complex with SNRPD1 (CORUM) [PMID 12226669]; SNRPD2 (CORUM) [PMID 12226669]; SNRPD3 (CORUM) [PMID 12226669]; SNRPE (CORUM) [PMID 12226669]; SNRPF (CORUM) [PMID 12226669]; SNRPG (CORUM) [PMID 12226669]; SNU13 (CORUM) [PMID 12226669]; SNW1 (CORUM) [PMID 12226669]; SPEN (CORUM) [PMID 12226669]; SRRM1 (CORUM) [PMID 10339552, 12226669]; SRRM2 (CORUM) [PMID 10339552, 12226669]; SRRT (CORUM) [PMID 12226669]; SRSF1 (CORUM) [PMID 12226669]; SRSF11 (CORUM) [PMID 12226669]; SRSF2 (CORUM) [PMID 12226669]; SRSF3 (CORUM) [PMID 12226669]; SRSF4 (CORUM) [PMID 12226669]; SRSF5 (CORUM) [PMID 12226669]; SRSF6 (CORUM) [PMID 12226669, 15695522]; SRSF7 (CORUM) [PMID 12226669]; SRSF9 (CORUM) [PMID 12226669, 15695522]; SYF2 (CORUM) [PMID 12226669]; TCERG1 (CORUM) [PMID 12226669]; TFIP11 (CORUM) [PMID 12226669]; THOC1 (CORUM) [PMID 12226669].
TRA2B is in a complex with THOC2 (CORUM) [PMID 12226669]; THOC3 (CORUM) [PMID 12226669]; THOC5 (CORUM) [PMID 12226669]; THOC6 (CORUM) [PMID 12226669]; THOC7 (CORUM) [PMID 12226669]; TRIR (CORUM) [PMID 12226669]; TXNL4A (CORUM) [PMID 12226669]; U2AF1 (CORUM) [PMID 12226669]; U2AF2 (CORUM) [PMID 12226669]; U2SURP (CORUM) [PMID 12226669]; USP39 (CORUM) [PMID 12226669]; VIRMA (CORUM) [PMID 12226669]; WBP11 (CORUM) [PMID 12226669]; WTAP (CORUM) [PMID 12226669]; XAB2 (CORUM) [PMID 12226669]; ZNF207 (CORUM) [PMID 12226669].